# regulation of epithelial cell proliferation

Organism: Bos taurus
Source: Gene Ontology annotations
Aspect: biological process
Evidence codes: IEA electronic annotation

Any process that modulates the frequency, rate or extent of epithelial cell proliferation.

Genes annotated directly (3):
- FGFR2 (fibroblast growth factor receptor 2): involved in, IEA
- SIX1 (SIX homeobox 1): involved in, IEA
- SIX4 (SIX homeobox 4): involved in, IEA

Further genes annotated to more specific terms (134):
DEAF1, HRAS, EMC10, CDC73, KRIT1, KDR, TGFB1, ADAM17, PTN, CAV1, GPR15LG, EXTL3, PPP1R16B, GATA2, PRKD2, BMP6, NODAL, SIRT6, OSR2, NFIB, CDKN2B, THBS1, SYNJ2BP, SOX9, MMRN2,
CNMD, SP1, PKHD1, APLN, ERBB2, FLT1, GRN, NR4A3, BMP5, HTR2B, GDF5, MED1, NUS1, ALOX5, NME2, FGFBP1, EPPK1, NGFR, BRCA2, CCL11, ZNF580, VEGFA, CCR3, XBP1, PDPK1,
PLCG1, IL10, AGGF1, GDF2, ATP5F1A, TNFAIP3, TINF2, DSC1, EGFR, TGFBR1, ACVRL1, SCG2, YAP1, F3, SIRT1, KLF9, CDKN1C, NME1, TGM1, VASH1, WNT5A, CCL2, PLXNB3, PTPRN, PRKCA,
NR4A1, INS, OSR1, OVOL2, GPX1, SGPP2, FGF2, EPGN, DUSP10, SULF1, MYC, ANG, NR1D1, MMP12, PRKD1, FGF10, CCL26, MYDGF, SAAL1, ITGA4, HMOX1, LEP, LOC100126230, JCAD, GATA6,
NOTCH2, AGTR1, NKX3-1, SNAI2, GHRL, TEK, FGF7, PTPRM, A0AAF6ZDH4, HMGB2, TMIGD1, ODAM, ZFP36, MTSS1, TGFB2, CAV2, BMP4, ZNF703, FOXE3, PAX2, RTN4, ATP5IF1, PIK3CD, FZD7, WDR62,
APOH, SRSF6, CLDN1, KRT5, RREB1, IGF1, AKT1, IL26, APOE

Identifier: GO:0050678
Parent terms: is a regulation of cell population proliferation
Regulates: regulates epithelial cell proliferation
Child terms with annotated genes: regulation of endothelial cell proliferation (64); regulation of keratinocyte proliferation (15); regulation of mammary gland epithelial cell proliferation (8); regulation of urothelial cell proliferation (1); positive regulation of epithelial cell proliferation (81); negative regulation of epithelial cell proliferation (44); regulation of epithelial cell proliferation involved in prostate gland development (1); regulation of type B pancreatic cell proliferation (4); regulation of synoviocyte proliferation (1); regulation of sebum secreting cell proliferation (1); regulation of cholangiocyte proliferation (1); regulation of granulosa cell proliferation (1); regulation of hepatocyte proliferation (3); regulation of epithelial cell proliferation involved in lung morphogenesis (1); regulation of lens epithelial cell proliferation (1)
